Organism: Mus musculus
Source: ChIP-Atlas target genes
Method: ChIP-seq peaks within 1 kb of the transcription start site, averaged over public experiments; at most 1,000 genes are listed

Genes ranked by mean peak score (998):
Luc7l2, Iapp, Tmem18, Kpna2, Rsrc2, Kntc1, Ankrd40, Tmpo, Tfap4, Gramd1b, Ptbp1, Mrfap1, Nop58, Calm2, Klf10, Usp1, Ddx5, Ppp1r8, Ubald1, Eapp, Phf12, Hspa4, Rdm1, Atf6, Pax6,
Psmb3, Smg7, Rora, Cep95, Srek1, Ilf3, Tram1, Atp6v1e1, Pmf1, Sec24c, Cltc, Usf2, Trp53rka, Slc3a2, Plekhb1, Ins1, Urm1, Actr8, Timm13, Cxxc4, Wfikkn1, Mrpl30, Mitd1, Plcxd2, Map2k6,
Utp25, Zfat, Rere, Slc7a11, Cradd, Pura, Tex14, Rad51c, Hsp90ab1, Amd2, Amd1, Srsf1, Slx4ip, Ppp1r10, Mkks, Tshz1, Mrpl9, Vps29, Rad9b, Sspn, Foxk1, Srrm1, Dnlz, Dpysl2, Eif4e,
Ing3, E2f2, Cobll1, Ddb2, Prkar1a, Hexim2, Haus1, Atp5f1a, Tor1aip2, Tor1aip1, Nova1, Cirbp, Ddx20, Actb, Nfxl1, Nhlrc2, Dclre1a, Dbi, 3110009E18Rik, Pbrm1, Eif3d, Pknox1, Tcea2, Ncoa4, Srebf1,
Nek9, Slu7, Carhsp1, Gdi2, Hepacam2, Gse1, Ttc39a, Mxd3, Nr2f6, Ckap5, Tent2, Rhobtb2, Ppp2r5c, Zbtb7a, Gga2, Zbtb25, Zbtb1, Mis18bp1, Tpk1, Syne1, Spry4, Ttc3, Pigp, Tjp2, Zfp438,
Cdk17, Pou2f1, Tle3, Zdhhc5, Mlxip, Zfp143, Slc35b1, Prpf38a, Orc1, Rfwd3, Csmd2, Bltp3a, Rell1, Tmem143, Syngr4, Rap1b, Ctnna3, Ino80d, Smim20, Carmil3, Ralbp1, Pigv, Sarm1, Ppfia2, Fbxw9,
Acat1, Gatm, Trim8, Zfp428, Setd1a, Sv2b, Aga, Thap1, Snu13, Arcn1, Ash2l, Snrnp70, Setbp1, Gpn3, Fam216a, Prpf19, Parl, Lyrm4, Fars2, Cd164, Spock2, Hes1, Cxxc5, Irf2bp1, Rpl5,
Cnot3, Slc4a10, Mthfsl, Hdhd5, Ing4, Ywhag, Med18, Kat2b, Prr12, Tagap1, Immt, Virma, Cpe, Rex1bd, Gtf2a1, Mob3a, Izumo4, Cdk12, Mbtps2, Arl2bp, Tmem102, Itgb1, Ndel1, Hsd3b7, Hivep2,
Cox6c, Ubtf, Zfp809, H4c6, Babam2, Pabpc4, Drc2, Lrp6, Cep43, Ncor1, Isl1, Magohb, Rtl6, Rpl7, Zfp395, Hilpda, Camk1g, N4bp2l2, Tbc1d10b, Pfn1, Ogt, Mylpf, Pdhb, Ankrd10, Ivns1abp,
Sephs1, Zfp574, Rprd2, Scnm1, Lysmd1, Grcc10, Poc1a, Otud4, Acyp1, Zfp142, Cbfb, Bcs1l, Leprotl1, Rfx2, Psph, Cct6a, Trim35, Atg16l1, Ints2, H3c8, H2ac10, Gm21083, Phf21a, Mtif3, Pccb,
Lig4, H4c18, Abhd13, Bcas2, Tapbpl, Fbxo5, Rmnd1, Dcph1, 9530068E07Rik, Ptp4a1, H3c11, Elapor1, Cfap276, Chn1, Hlcs, Ric8b, Cfap97, Abtb3, Tonsl, Cisd3, Fsip1, Ece2, Tfdp1, Clpx, Dusp11,
Orc2, Psmb6, Cdkn2d, Eci1, Hmgb1, Cflar, Slc16a6, Arsg, Scn3a, Trim67, Med14, Elavl4, Picalm, Map6, Triap1, Gatc, Ncor2, Zfp64, Tatdn2, Tmem242, Tmem63b, Mrpl14, Samd10, Ctbp2, Gadd45b,
Uvrag, Cyb5r3, Cdc37, Iqce, Dcakd, Arf5, Fnip1, Gphn, Wdr6, Eef2k, Fbxo42, Phip, Txndc2, Agap1, Shroom3, Xpo1, Ttc8, Nkrf, Dnaaf9, Smc3, Adgrl3, Sgip1, Scpep1, Dnajc8, Atrnl1,
Atp5if1, Spcs1, Psma3, Glt8d1, Aldh9a1, Nup58, Noxo1, Gfer, Ap1m1, Clic4, Rab3gap2, Sinhcaf, Hapstr1, Clasp1, Usp32, Vps39, Tyw1, Pum1, Igf1r, Hivep3, Mvd, Naa25, Psmd5, Zmynd11, Wipf1,
Tgif1, Rcan2, Adam22, Slc36a4, Fos, C2cd4a, Rnase4, Hmgcr, Ang, Pold2, Mrpl40, Hira, Slitrk5, Nfx1, Plcl2, Crem, Ubxn4, Rabl6, Pxmp2, Pole, Usf3, Trim3, Nfkbiz, Homer1, Speer4d,
Atp2b1, Smim7, Smn1, Prc1, Atxn3, Anapc5, Csnk1g3, Id3, Rps10, Neil1, Mettl4, H2bc6, Tspan31, Leo1, Misp3, Pabir1, Pim1, Ywhae, Recql, Golt1b, Zdhhc8, Slx1b, Bola2, Rps21, Pom121,
Nnat, Srp9, Mdc1, Kcnh1, Spry2, Lgi1, Hip1r, Cyp51, Hbq1b, Yars1, S100pbp, Sec23a, Gemin2, Bcl6, Wee1, Prickle1, Terf2, Gtf3c3, 9430015G10Rik, Bnip3l, Mzf1, Chka, Stim2, Rbks, Zfp865,
Ppp6r2, Ckap2, Rps15, Mad2l1bp, Tbrg4, Prcc, Dhps, Poli, Tbl3, Nipbl, Eif5a, Nabp1, Nktr, Kdm4d, Cwc15, Ocrl, Cmklr2, Bach1, Uri1, Rpl30, Mindy2, H2ac24, Sptbn2, Lratd1, Copz2,
Dzip3, Cip2a, Tubb4b, Samd1, Txnl4b, Dhx38, Bcl2l1, Setd7, Eva1b, Hrob, Hnrnpdl, Ercc6l, Ociad1, Smad7, Clspn, Arpc3, Tti2, Helz2, Ccdc6, 2410002F23Rik, Zfp101, Naa50, Dact2, Atp6v1a, Fads6,
Lrrc73, Esyt2, H4c14, Zfp27, H4f16, Fam98a, Amigo1, Stx3, Pdpk1, Med17, Banp, Pafah1b2, Extl1, Wfs1, Map2k7, Sft2d1, Lyzl6, Ino80c, Hsd17b12, Jade2, Asxl1, Synj1, Kcnip4, H4c17, Wbp4,
Gm21258, Gm20736, Zfp608, Zfp512b, Nars1, Carmil1, Rmp24, Hsd17b7, Ift172, Foxk2, Elk4, Map4k1, Eif3k, Arhgap31, Cimip6, Arf6, Akt2, Prorp, Ptpmt1, Dus3l, Zfp512, Rnf113a2, Ddx23, Pparg, H2ac8,
Clec2d, Abcc10, U2af1l4, Psenen, Dhx33, Snf8, Slc43a2, Pold3, Gosr2, Stxbp3, Ttc17, Cdkn2a, Septin9, Rpl41, Celf4, Knstrn, Mettl17, Cbln2, Klf6, Vps72, Dnajc12, Rpl32, Herc4, Znhit3, Mbd3,
Mad2l1, Kbtbd7, Vapa, Crebl2, Saal1, Mapre1, Las1l, Cdc73, Ago3, Ptpn3, Uba5, Spa17, Siae, Naa15, Ccdc93, Acad11, Mkln1, Fam117a, Sema3a, Ppp1r15a, Plekha4, Capns1, Kansl1, Scn9a, Plekha8,
Fkbp14, Ndufb7, Kdg4, Kmt2d, Frat1, Arhgef12, Sapcd2, Gm7072, Ciz1, Atg16l2, Rapgef6, Setd3, E2f8, Ccnk, 2900026A02Rik, Supt5, Snx3, Dpy30, Mapk8ip3, Kmt5a, Fam13b, Speer4c1, Gemin7, Slc9a1, Atp13a3,
Wtap, Tmcc2, Nell1, Mcmbp, Atg2a, Adat1, Mpc1, D030056L22Rik, Tmem231, Aarsd1, Reep3, Lrrc8d, Nphp1, Pcmtd1, Hnrnpr, Xpc, Lsm3, Cited2, Pop4, Dot1l, Rpl22, Pik3c3, Bdp1, Igfals, Zc3h12c,
Ppm1d, Mxi1, Mtg1, Lifr, Cpt1c, Nabp2, Zdhhc6, Vti1a, Tmem186, Pmm2, Unc119b, Tle2, Gm21149, Ccnb2, Zscan25, Zfp445, Rtraf, Med25, Kif5b, Gm20909, Gm20747, Ecpas, Stag2, Glrx5, Shmt1,
Mpp3, Cdr2l, Mcfd2, Usp15, Arhgap18, Copb1, Zfand2a, Sf3b2, Lmo2, Fignl1, Mfap1b, Slc25a11, Rnf167, Ccni, 2010109A12Rik, Fancd2, Emc3, Crybg3, Ppp2cb, Mcm2, Nrip1, Map3k8, Zfp61, Sptan1, Stxbp4,
Prkrip1, Esrp1, Cox11, Vrk1, Ly96, Hnrnpf, Mrpl33, Camta1, Ssb, Nptn, Ttc33, Sdhc, Mpz, Rad54l2, Slc38a4, Nudt5, Chfr, Cdc123, Chd2, Ubr7, Gon7, Gm20604, Mblac2, Syne4, Sos1,
Prelid3a, Rnf2, Foxc1, Timmdc1, Snapin, Polg2, Man2a2, Magt1, Nadsyn1, Dhcr7, Nap1l1, Prrc2c, Ctdsp2, Nbdy, LTO1, Arhgap12, Nlk, Mast1, Pole2, Fbxo28, Zc3h6, Xrra1, Spcs2, Rnf146, Rbm33,
Pigs, Zfp871, Stap2, Mpnd, Commd7, Fut1, Zc3h4, Atp5f1d, Katnal1, Selenot, Shld2, Gpr146, Glud1, Cap1, Zc3h14, Trpm7, Taf1d, Rtf2, Rhobtb3, Poll, Mospd3, Dpcd, Bkgd, Zfp747, Wwp2,
Phlpp2, Ank, Srxn1, Ap1s2, Trib2, Slain1, Pwwp3b, Arl6ip5, Tpt1, Tacc1, Strap, Srd5a3, Fam32a, Fam168b, Bmal1, Mims2, Aldoa, Sfmbt1, Tuba1a, Ipo13, Cdc6, Rtl8b, Swsap1, Tjp3, Kdm5a,
Tuft1, Negr1, Ralgapb, Nr3c1, Capn10, Rpl35a, Iqcg, Slc30a7, Extl2, Pstk, Rilpl2, Fam171b, Tmem254, Vps37b, Slc38a10, Ggnbp1, Ssty2, Pou2f2, Mob1b, Gm21242, Zfp948, Tnpo3, Suco, Gapvd1, Sbds,
Snrnp200, 1810024B03Rik, Ppwd1, Nsun5, Cenpk, Adh1, Ska1, Rfx3, Fhip2b, Tia1, Rplp2, Ficd, Mrpl10, Lrrc46, Hbp1, Ern1, Zfp40, Tango6, Rab5c, Mocs3, Dynlt1f, Dynlt1c, Dpm1, Slc29a2, Usp3,
Fhad1, Nfat5, Cyb5r1, Btaf1, Cstf3, Rccd1, Lcor, Anapc15, Dhodh, Atp13a1, Bclaf1, Taf3, Rgs7bp, Ubap2l, Thsd7a, Asns, Ltap1, Exosc4, Zfand6, Eef1a1, Rybp, Adgrl1, Zfp664, Ccdc92, Tanc2,
Heatr5b, Gpatch11, Tmub2, Rnaseh2b, Mns1, Zfp788, Nudt1, Mrm2, Bsg, Appbp2, Cox6a1, Znhit1, Plod3, Cpsf6, Cdca3, Zhx2, Riok3, Galnt1, Fra10ac1, Cc2d2a, Gm5796, Mboat1, Klhl12, Igsf9b, Grpel2,
Popdc1, Tmem181a, Ralgps1, Nt5c2, Chrm3, Yju2, Ifnar1, Thoc1, Stx16, Zbtb43, Ppp1r3e, Gdf1, Dctn4, Cers1, Yipf5, Tmed2, Ldlrad4, Qtrt1, Hspa8, F3, Fbxo30, Atp5f1b, Tbcb, Rrm1, Polr2i,
Plekhm3, Marchf8, H4c4, Greb1l, Atp5po, Map2k5, Trerf1, Sec24b, Cdk14, Gm9758, Gfi1b, Zfp661, Twsg1, Ltv1, Ostc, Orai2, Mtif2, Parp6, Slc35b2, Rwdd2a, Pgm3, Dnajc6, Klhdc4, Ascc3, Taf4,
Sqor, Mettl1, Flcn, Eef1akmt3, Txndc12, Rpl29, Ncoa3, Mapkbp1, Ccser2, Btf3l4, Nherf4, Pawr, Gpr85, BC003965, Wdr75, Dlg1, Urgcp, Uba52, Rps15a, Rab11a, Atrip, Triobp, Tm2d2, Pcgf5, Dnajc3,
Adam9, Taco1, Qtrt2, Ndufab1, Gmpr, Ccdc191, Anapc11, Alyref, Rpl10, Gamt, Snx25, Glrx2, Mrtfb, Kcnip3, Rbm38, Cpsf1, Ppfia1, Mapk10, C2cd5, Tnrc6a, Sirt1, Samd4, Tec, Slc18a3, Chat,
Wdhd1, Socs4, Smarcd2, Rcc2, Plpp6, Pdia4, Mpzl3, H3f4, Chek1, Spata6l, Ints12, Gstcd, Tsc22d3, Dynlt4, Sae1, Riok2, Mfap3, Fam114a2, Brinp2, Zfp335, Rtn4, Nudt7, Slc39a8

Factor: Med15 (mediator complex subunit 15)
